Organism: Rattus norvegicus
Source: Gene Ontology annotations
Aspect: biological process
Evidence codes: IDA direct assay; IMP mutant phenotype; ISO sequence orthology

Genes annotated directly (2):
- Txnrd1 (thioredoxin reductase 1): involved in, IDA PMID:20345183
- Cyp1b1 (cytochrome P450, family 1, subfamily b, polypeptide 1): acts upstream of or within, ISO | involved in, IMP PMID:24025706; IDA PMID:9806168

Further genes annotated to more specific terms (19):
Acaa1a Acaa1b Cmpk1 Cyp19a1 Cyp4b1 Ephx2 Fah Gstm1 Gstm2 Gstm4 Gstm5 Gstm7 Hao2 Pon3 Srd5a2 Th Ugt1a1 Ugt1a6a Ugt2b1

GO term: benzene-containing compound metabolic process
The chemical reactions and pathways involving benzene, C6H6, a volatile, very inflammable liquid, contained in the naphtha produced by the destructive distillation of coal, from which it is separated by fractional distillation, or any of its derivatives.
Identifier: GO:0042537
Synonyms: benzene and derivative metabolic process; benzene and derivative metabolism; benzene-containing compound metabolism
Parent terms: is a metabolic process
Child terms with annotated genes: phenylacetate catabolic process (3); biphenyl metabolic process (3); 4-chlorobiphenyl metabolic process (1); nitrobenzene metabolic process (5); mandelate metabolic process (1); phthalate metabolic process (4); stilbene catabolic process (1); homogentisate catabolic process (1)
